# positive regulation of cell division

Organism: Canis lupus familiaris
Source: Gene Ontology annotations
Aspect: biological process
Evidence codes: IEA electronic annotation; ISS sequence or structural similarity

Any process that activates or increases the frequency, rate or extent of cell division.

Genes annotated directly (1):
- FGF1 (fibroblast growth factor 1): involved in, IEA; ISS

Genes annotated directly: involved in, IEA (8):
- A0A8I3MHR2
- HTR2B (5-hydroxytryptamine receptor 2B)
- LOC491316 (midkine)
- MDK (midkine)
- NKX3-1 (NK3 homeobox 1)
- PTN (pleiotrophin)
- TGFB1 (transforming growth factor beta 1)
- TGFB2 (transforming growth factor beta 2)

Further genes annotated to more specific terms (26):
- CDC14A (cell division cycle 14A)
- CDC42 (cell division cycle 42)
- CENPV (centromere protein V)
- CIT (citron rho-interacting serine/threonine kinase)
- CSPP1 (centrosome and spindle pole associated protein 1)
- CXCR5 (C-X-C motif chemokine receptor 5)
- DRD2 (dopamine receptor D2)
- DRD3 (dopamine receptor D3)
- ECT2 (epithelial cell transforming 2)
- EXOC7 (exocyst complex component 7)
- KIF14 (kinesin family member 14)
- KIF20B (kinesin family member 20B)
- LBH (LBH regulator of WNT signaling pathway)
- MAP10 (microtubule associated protein 10)
- NUP62 (nucleoporin 62)
- PKP4 (plakophilin 4)
- PRKCE (protein kinase C epsilon)
- RAB11A (RAB11A, member RAS oncogene family)
- RAB11FIP3 (RAB11 family interacting protein 3)
- RACGAP1 (Rac GTPase activating protein 1)
- RHOA (ras homolog family member A)
- RXFP3 (relaxin family peptide receptor 3)
- SPAST (spastin)
- SSTR5 (somatostatin receptor 5)
- TAS1R2 (taste 1 receptor member 2)
- WNK1 (WNK lysine deficient protein kinase 1)

Identifier: GO:0051781
Synonyms: up regulation of cell division; up-regulation of cell division; upregulation of cell division
Parent terms: is a positive regulation of cellular process; is a regulation of cell division
Regulates: positively regulates cell division
Child terms with annotated genes: positive regulation of cytokinesis (25); positive regulation of somatic stem cell division (1)
